microRNA set: negative regulation of gluconeogenesis (GO:0045721)
Species: Mus musculus
Database: miEAA, GO Annotations indirect mature

microRNAs (43):
mmu-let-7i-5p mmu-miR-1192 mmu-miR-124-3p mmu-miR-132-3p mmu-miR-142a-3p mmu-miR-146a-5p mmu-miR-155-5p mmu-miR-15a-5p mmu-miR-17-5p mmu-miR-181a-5p mmu-miR-181b-5p mmu-miR-1946a mmu-miR-19b-3p mmu-miR-20a-5p mmu-miR-210-3p mmu-miR-223-3p mmu-miR-26a-5p mmu-miR-298-5p mmu-miR-301b-3p mmu-miR-3099-3p mmu-miR-324-3p mmu-miR-329-3p mmu-miR-344d-3p mmu-miR-344e-3p mmu-miR-34b-5p
mmu-miR-362-3p mmu-miR-362-5p mmu-miR-410-3p mmu-miR-410-5p mmu-miR-425-5p mmu-miR-466f-3p mmu-miR-495-3p mmu-miR-5126 mmu-miR-541-5p mmu-miR-546 mmu-miR-590-3p mmu-miR-690 mmu-miR-703 mmu-miR-709 mmu-miR-743a-3p mmu-miR-743b-3p mmu-miR-876-5p mmu-miR-98-5p
